YAP5 (Yap5p)
Saccharomyces cerevisiae, TFLink, small- and large-scale evidence

Targets (742):
COG8, HTZ1, ENT2, RPS12, REX4, DHH1, RPL13A, SCW11, MBA1, YPI1, RPL14A, SLX8, NST1, AAH1, RIC1, VMA6, RDS1, SNF2, PGS1, UFE1, SEC62, SYM1, RPL2A, IQG1, CCM1,
MHP1, NAM8, GAP1, MIX23, COS10, YRF1-3, RPS15, RMA1, ASP3-1, ARG3, CDC21, CYT1, ICE2, COS3, COG5, QCR9, YRF1-6, AHC1, COX14, TSA1, PAU5, LOH1, SPP382, PDC6, MRPS18,
RPS29B, HSP12, SFG1, IWR1, RTT105, TY1A-BL, DIN7, NHP6A, FRE7, IDP3, MIF2, DFR1, PAI3, CFD1, TAF13, RPL7A, TEX1, RAD34, AGA2, FCP1, POL3, YDJ1, GUF1, LEU9, RPL37A,
OCA5, EXO84, SSM4, TPO4, DST1, COQ4, FRQ1, TY4A-J, RSF2, ERO1, SCO1, IPL1, RPS18A, MFA2, GLO2, CBF2, UGA2, DUR1, RPL16A, SNX41, TSR1, RMD9, ECO1, FRK1, TY1B-GR3,
EMC1, MFT1, ROG3, ILV3, FLO1, NGL1, PET112, MSN2, SLK19, SEC9, BNA4, ERG1, TAO3, UME1, MMR1, SNF4, RPL15A, NOT5, DIT1, CFT1, PIN4, PER1, PAU19, RPL17A, AYT1,
SEC11, DSE1, SEC22, RSC2, CSI1, SUI2, ALG11, PCH2, ALT1, IFH1, TY5A, KAR1, SPO22, RPL12B, PDR3, GTT1, ISA1, HMLALPHA2, PTR2, RAD4, ATP8, TY2A-DR2, XBP1, GWT1, HYR1,
TIF1, RPS11A, MET18, MCR1, SMA1, MAG2, SKI6, AAD3, INM2, ACP1, SNO3, EDS1, YRF1-2, LAG2, PLC1, MAM1, UBA1, ELO1, ESC8, UTP4, RPS6A, MRPL11, RPS16B, MUM2, TY2B-GR2,
SET6, PCL7, GCR1, SLD3, RPS8A, AAC1, PAP1, UGO1, KIC1, YHB1, SWI4, RIF2, SWS2, PUF2, FRE8, SPC105, JEN1, TEF1, YCK1, GCV3, RPS1A, ATP23, HAC1, CTT1, FIG2,
GAS3, VAM10, RPL18A, HNM1, VTC3, EMP46, RTC3, AI1, GTO1, YRF1-7, BTT1, HST3, ADE5, GAT1, TSC3, PHM6, YRF1-1, HGH1, RPL16B, HCH1, MNN10, RGS2, RPL20A, RPA14, DAK1,
HXT14, UPS1, MSC1, ALG1, LIA1, JSN1, MFA1, YRF1-4, FPR1, TRX2, COS8, RKM1, CSE4, MAG1, SDP1, MRPL15, DAL80, MIT1, HMLALPHA1, BAR1, ERR3, AFG2, RPA12, MAS2, SPG4,
TY2B-LR1, PKH1, FRA1, GCV2, COQ11, ADY2, RPL11B, ATP17, VPS55, CCC1, RPB7, COQ9, GYL1, CDC37, RPL26B, GAL11, ALE1, BEM4, CHS7, EPL1, CBP2, TRM44, RFU1, RPS28B, RPL2B,
DSE4, DIG1, FMP23, BDS1, HSC82, GPT2, ICL1, MCK1, CTK3, FMP10, PAU4, TOM7, EMP65, TY1B-DR6, HSH49, TYW1, RUP1, ADH3, MCM7, BI4, BDH2, PAU6, NCA3, INO1, TUB4,
GDH3, CDC20, HSP26, XKS1, APL1, MNT4, RPL15B, UIP4, OCA2, HSP82, GLO1, RPS18B, SBE22, NAT3, FBP26, UME6, SSH4, GIC1, PAM1, RPL33B, MMS21, RPL13B, GPI17, HPF1, RXT3,
ABM1, EGT2, YTA6, RPS23B, ADE17, COX4, AQY2, RAM2, SEC14, MDJ1, MVD1, RTG3, CTS2, COS4, ISC10, SUR2, RPA34, CIR2, SHM2, SHO1, MIG1, SRO9, QCR10, ADE4, PTP3,
SNU13, MLP2, RPL12A, DSK2, FYV5, SLA2, FET3, MATALPHA1, RFA1, SHC1, IZH4, APC11, YRO2, BRO1, MTD1, PEX28, TY1A-DR3, CST26, PBI2, ELA1, TY1B-A, COS6, RPP1A, RPL23A, BDH1,
SNZ3, SCD5, PXL1, TY3B-I, FLR1, RAD51, PHO85, CDC45, TDA8, RPS14A, SML1, KTR4, SEN2, LCB3, RPL42B, ACS1, ALT2, ADH7, RRP42, AVO1, SRL4, IME2, HYP2, RPB8, RPS4A,
TKL2, VPS68, PAC1, GRX4, SGA1, PES4, IKS1, FMP33, SET4, OM45, BRN1, VMA11, LRG1, TPO2, CUE2, AIM23, PST2, YOP1, PRO1, TAF2, SNZ2, MMS1, PET309, ADE12, HBT1,
RPL14B, HSP32, GFD2, FLC2, IZH2, MGA1, SSA3, RPS22A, NUP157, NMD4, RPL19B, GLT1, CIT2, PAU10, RPS13, LSM1, RIP1, CIN1, RPS21B, NCE102, SPC25, VTC2, MND2, DAP2, DIA4,
SRL3, MRPS12, VMA13, PRM7, BI3, THI2, GDH1, RMT2, ASI1, PAU3, RPL33A, RAD53, GND2, PDR12, VTC1, OSW1, BMT5, TRP3, NQM1, POR2, AIM32, SOL4, HPC2, GPM2, YTP1,
CHS2, AKR1, RDL1, TIM18, VBA3, RNY1, FES1, ARF1, MSC2, HSP31, WHI2, VPS73, MMT1, SKI7, RPL4B, YCH1, ASG7, RPS4B, SIP18, MDM20, UTH1, MXR2, AAR2, CTS1, MPC54,
PUT2, AVT6, MDM1, BRL1, GPX2, BPL1, MSR1, RPA135, ATG31, MRH1, BUL1, SIR4, ADE2, MMF1, PRY3, DIP5, RRP12, TKL1, BPH1, ADK1, CSG2, MAK3, YML6, FRS2, GAC1,
ARG7, CTR1, BOP2, SPT23, BUD4, ATG33, SNZ1, UGA3, RAD28, SAD1, JIP4, HSL1, TY5B, YMD8, SOL2, BUD19, RRG8, CTF19, MUS81, FUI1, PAU9, STI1, PHR1, MATALPHA2, GLN1,
ENO1, REC102, ECM8, NNK1, SPL2, RPL23B, RRT13, IML3, ALD2, NDC80, SIP5, IFM1, SEC18, URA10, HRD3, SEC53, BAP3, NIP7, OLE1, RPL6A, ECM11, ARR2, ATO3, KEI1, SWI1,
AGP3, MLH1, ARR3, SER1, PRM2, CCW12, RPS1B, SRY1, MSN1, PRR2, RPL19A, VPS1, RIB4, MRX6, RPL6B, HSP30, BFR1, PPT2, ARG1, TEM1, CMR1, RPL24B, PKR1, PUP3, MEI5,
AI5_BETA, TY1B-PL, COS5, FAU1, PDR15, TY2B-DR1, ADE1, UTP30, AFT1, DOA4, FAF1, CAD1, DSF2, VPS74, RPS10B, ALY1, HMF1, YJU2, SIP2, TPO3, PAU22, PHO3, YRF1-5, POP3, TDA6,
RTR1, DBF2, WHI4, PGI1, TY2B-OR2, MMS4, RLM1, PRP21, KIN2, SFB2, TIS11, PSF3, JID1, HAP5, PAN2, RPL4A, COY1, SSY1, RRT1, SRT1, MIX14, VPS9, PIR3, RPL31A, VMA9,
RRT5, HEM12, PUP2, BET4, ANS1, CDC1, TIR4, RPL39, HXT10, TY1B-LR1, RSM27, RPL11A, SMC2, SWI5, TOS4, DXO1, CIS3, ALG12, TRX1, PCI8, AIM20, SLX1, ALD5, YAP5, RRF1,
ARG4, BOS1, STE7, PRM3, MTC3, TY1A-DR2, NUP42, COX3, GRX5, MDH2, SMI1, BAG7, IRC20, ASK10, PPM2, ALD3, BUD14, TEL1, ADE13, SIC1, TBS1, SEC12, SEO1, COS111, RPL9B,
RPS11B, TMA20, ATG18, PMA2, LYS5, THR4, NTA1, ORC2, PEP5, YCG1, HLR1, UTP6, RPC19, PUB1, BEM1, HIR2, STE50, DEF1, SFL1, TY1A-OL, RNR3, DDR2, CLB3, XDJ1, RRN3,
COS1, PAH1, ADH4, MRL1, ECM13, PEX14, SEC8, MAP1, ISW1, TY1B-JR1, POX1, DOS2, PEX18, TRP4, RPL28, RNP1, TY1A-DR4
